Organism: Rattus norvegicus
Source: miEAA, miRBase Seed family mature

microRNAs (1):
rno-miR-196b-3p

microRNA set: CGACAGC
